# Portal Hypertension

Organism: Homo sapiens
Source: Enrichr library GeDiPNet 2023
Set type: genes associated with a disease
Resource: http://gedipnet.bicnirrh.res.in/

Genes (53):
ACVRL1 ALMS1 ANKRD11 ARHGAP31 AVP BTNL2 CALR CC2D2A CLDN1 DCDC2 DGUOK DLL4 DOCK6 ENG EOGT F5 FARSB GBE1 GDF2 GLIS3 GPR35 HLA-DRB1 IL12A IL12RB1 INPP5E
IRF5 ITCH JAK2 KCNN3 MMEL1 MPL MST1 NEUROG3 NOS3 NOTCH1 PIGM PKHD1 POU2AF1 RBPJ RPGRIP1L SHPK SLC30A10 SMAD4 SP110 SPIB STN1 TCF4 TET2 TJP2 TMEM67
TNFSF15 TNPO3 VEGFA
